Gene list: MOTOR NEURON
Species: Homo sapiens
Database: Enrichr library ARCHS4 Tissues
Set type: genes most highly and specifically expressed in a cell line or tissue across uniformly processed public RNA-seq samples
Resource: http://amp.pharm.mssm.edu/archs4

Genes (2316):
AACSP1, AADAT, ABAT, ABCA12, ABCA3, ABCC8, ABCG4, ABLIM2, ACAP3, ACER2, ACHE, ACKR1, ACOT7, ACR, ACTG1, ACTG1P1, ACTL6B, ACVR1B, ACVR2B, ADAM11, ADAM12, ADAM21, ADAM22, ADAM23, ADAMTS10,
ADAMTS12, ADAMTS13, ADAMTS15, ADAMTS16, ADAMTS18, ADAMTS20, ADAMTS3, ADAMTS7, ADAMTSL1, ADCY1, ADCY5, ADCY6, ADCY8, ADCYAP1, ADCYAP1R1, ADD2, ADGRA1, ADGRB1, ADGRB2, ADGRB3, ADGRL1, ADGRL2, ADGRL3, ADGRV1, ADORA1,
ADRA1B, ADRA1D, ADRA2C, AFAP1, AFDN, AFF2, AGAP1, AGGF1P3, AGPAT4, AGRN, AHNAK2, AJAP1, AK3P3, AK8, AKAP12, AKAP14, AKAP3, AKAP6, AKR1C2, ALG1L11P, ALK, ALMS1P1, ALOXE3, ALX3, AMER1,
AMER2, AMER3, AMH, AMIGO1, AMOT, AMOTL2, AMPH, ANAPC2, ANK2, ANK3, ANKFN1, ANKRD13B, ANKRD18EP, ANKRD20A10P, ANKRD24, ANKRD26P4, ANKRD33, ANKRD50, ANKRD53, ANKRD6, ANKRD63, ANKS1A, ANO4, ANO5, ANO8,
ANOS1, AOC2, AP1S1, APBA1, APBA2, APBB1, APBB3, APLP1, APP, ARHGAP19-SLIT1, ARHGAP33, ARHGAP36, ARHGAP39, ARHGDIG, ARHGEF10L, ARHGEF17, ARHGEF25, ARID3C, ARID4A, ARK2C, ARMC12, ARMC3, ARMC8P1, ARMCX2, ARNT2,
ARVCF, ARX, ASAH2, ASAP2, ASAP3, ASB12, ASCL1, ASCL5, ASIC1, ASIC2, ASIC3, ASIC4, ASPHD1, ASPNAT, ASS1P12, ASTN1, ASXL3, ATAT1, ATCAY, ATL1, ATP1A3, ATP2B2, ATP2B3, ATP4B, ATP6V0E2,
ATP6V1B1, ATP6V1G2, ATP8A1, ATP8A2, ATP9A, ATRNL1, ATXN7L2, AUTS2, AXIN2, AZIN2, B3GALT2, B3GAT1, B4GALNT1, B4GALNT3, B4GALNT4, B4GALT2, B4GALT6, B4GAT1, BAALC, BACH2, BAHCC1, BAIAP3, BASP1, BASP1P1, BBC3,
BCAR1, BCHE, BCL9, BEGAIN, BEND3P3, BEND4, BEND5, BEND7, BEX1, BHLHE22, BICD1, BMERB1, BMP7, BMS1P13, BNIP3P4, BOC, BRINP1, BRINP2, BRINP3, BRSK1, BRSK2, BSCL2, BSN, BTBD17, BTBD8,
C1GALT1P1, C1QBPP2, C1QL1, C1QL3, C1QL4, C1QTNF3-AMACR, C1QTNF4, C1QTNF8, C20orf96, C2CD4C, C7orf57, CA10, CA11, CABLES2, CACFD1, CACHD1, CACNA1B, CACNA1C, CACNA1E, CACNA1H, CACNA2D1, CACNA2D2, CACNA2D3, CACNB1, CACNG1,
CACNG2, CACNG4, CACNG5, CACNG6, CACNG7, CADM1, CADM2, CADM3, CADM4, CALB2, CALCA, CALCB, CALY, CAMK1G, CAMK2N1, CAMK2N2, CAMKV, CAMSAP1, CAMSAP2, CAMSAP3, CAND2, CAP2, CAPN5, CAPSL, CARMIL3,
CASK, CASKIN1, CASTOR3P, CAVIN4, CBARP, CBLN1, CBLN2, CBX2, CBX3P4, CBX8, CCDC136, CCDC144NL, CCDC160, CCDC169-SOHLH2, CCDC177, CCDC178, CCDC181, CCDC183, CCDC184, CCDC3, CCDC33, CCDC40, CCDC60, CCDC74A, CCDC74B,
CCDC78, CCDC85A, CCDC92B, CCER2, CCL27, CCN2, CCNA1, CCNB3, CCNJ, CCNL2P1, CD24, CD276, CDC25A, CDC42BPB, CDCA4P1, CDCP2, CDH10, CDH11, CDH12, CDH2, CDH20, CDH22, CDH24, CDH4, CDH6,
CDH8, CDHR1, CDHR2, CDK20, CDK5R1, CDK5R2, CDKL2, CDKN2D, CDO1, CDR1, CDR2L, CEACAMP5, CECR2, CEL, CELF3, CELF5, CELF6, CELSR2, CELSR3, CEND1, CENPVL1, CEP170B, CERS1, CES5AP1, CFAP100,
CFAP126, CFAP144, CFAP184, CFAP43, CFAP46, CFAP47, CFAP52, CFAP53, CFAP61, CFAP65, CFAP77, CFAP91, CFC1, CFC1B, CHAC1, CHAT, CHD5, CHGA, CHGB, CHL1, CHN1, CHODL, CHRD, CHRDL1, CHRFAM7A,
CHRM2, CHRM3, CHRM4, CHRNA3, CHRNA4, CHRNA9, CHRNB2, CHRND, CHST1, CHST10, CHST3, CHST8, CIB2, CIB4, CIBAR2, CICP16, CICP22, CILP2, CIMAP3, CITED1, CKB, CKMT1A, CKMT1B, CLASP2, CLCN4,
CLDN6, CLEC18B, CLEC18C, CLEC2L, CLGN, CLIP2, CLIP3, CLSTN2, CLSTN3, CLTCL1, CLVS1, CLVS2, CLXN, CNGA3, CNIH2, CNOT12, CNR1, CNTFR, CNTN2, CNTN4, CNTN5, CNTN6, CNTNAP1, CNTNAP2, CNTNAP3P1,
CNTNAP3P2, CNTNAP3P5, CNTNAP4, CNTNAP5, COCH, COL11A1, COL11A2, COL18A1, COL20A1, COL22A1, COL25A1, COL26A1, COL2A1, COL4A2, COL4A5, COL4A6, COL6A1, COL6A4P2, COL7A1, COLGALT2, CORO2B, COX5BP6, CPE, CPLX1, CPLX2,
CPNE4, CPNE7, CPNE9, CPSF1P1, CPXM1, CRABP1, CRABP2, CRACD, CRB2, CRHR1, CRHR2, CRISPLD1, CRMP1, CRTAC1, CRYBA1, CSAG2, CSDC2, CSNK1A1P1, CSPG4P10, CSPG4P11, CSPG4P5, CSPG5, CSRNP2, CSRNP3, CTAGE3P,
CTBP2P7, CTIF, CTNNA2, CTNND2, CTTNBP2, CTXN1, CTXN2, CTXN3, CUL7, CUX2, CXXC4, CYP1A1, CYP26A1, CYP26B1, CYP2D6, CYP2D8P, CYP4F30P, CYP4F60P, CYP4X1, CYSRT1, DAB1, DAB2IP, DACH1, DACH2, DACT1,
DACT2, DAGLA, DBH, DBIL5P, DBN1, DBNDD1, DBX1, DCAF12L2, DCC, DCDC2B, DCHS1, DCHS2, DCLK1, DCLK2, DCST2, DCX, DDC, DDR1, DENND2A, DENND6B, DGKB, DGKI, DGKK, DIO3, DIP2C,
DIPK1B, DIRAS1, DIRAS2, DISP3, DKK2, DKK3, DKKL1, DLG3, DLG4, DLG5, DLGAP1, DLGAP2, DLGAP3, DLK1, DLL1, DLL3, DLX1, DMRT3, DMRTC1, DMRTC1B, DNAAF19, DNAAF3, DNAH10, DNAH10OS, DNAI1,
DNAI3, DNAJB2, DNAJB5, DNAJC6, DNALI1, DNER, DNM1, DNM1P51, DNM3, DNMT3B, DOC2B, DOCK3, DOK4, DOK5, DOK6, DPF1, DPP10, DPY19L2P4, DPYSL3, DPYSL4, DPYSL5, DRAXIN, DRC1, DRC10, DRC2,
DRD1, DRD2, DRGX, DRP2, DSCAM, DSCAML1, DTNA, DTX1, DTX3, DTX4, DUSP15, DUSP26, DUSP4, DUSP5P1, DUSP8, DUSP8P1, DUSP9, DUX4L51, DYNLL2, DYRK1B, DZIP1, DZIP1L, EBF1, EBF2, EBF3,
EBF4, ECEL1, EDA2R, EDIL3, EDNRB, EEF1A2, EFCC1, EFL1P1, EFNA2, EFNA3, EFNB1, EFNB2, EFNB3, EFR3B, EFS, EGF, EGFEM1P, EIF2AP4, EIF4HP2, ELAPOR2, ELAVL2, ELAVL3, ELAVL4, ELFN1, ELFN2,
ELMO2P1, ELMOD1, ELOVL2, ELOVL4, EMILIN3, ENC1, ENHO, ENKUR, ENO1P2, ENO1P4, ENO2, ENO4, ENOX1, ENPP7P4, ENTREP2, EPB41L1, EPB41L5, EPHA2, EPHA3, EPHA5, EPHA6, EPHA7, EPHA8, EPHB1, EPHB2,
EPHB3, EPS8L1, EPX, ERAS, ERBB4, ERC2, ERLEC1P1, ESRRB, ESRRG, ETNK2, EVI5L, EVX1, EVX2, EXTL1, EYA2, F7, FABP6, FABP7, FADS2, FAIM2, FAM131B, FAM131C, FAM133A, FAM13C, FAM163A,
FAM163B, FAM167A, FAM168A, FAM169A, FAM171A1, FAM171A2, FAM181A, FAM181B, FAM184A, FAM187A, FAM201B, FAM218A, FAM219A, FAM222A, FAM228A, FAM231B, FAM27E3, FAM43B, FAM78B, FAM81B, FAM86B1, FAM86GP, FAM86HP, FAM90A1, FAM90A2P,
FAM9A, FAR2P1, FAR2P2, FAR2P4, FASN, FAT1, FAT3, FAT4, FAXC, FBLL1, FBN2, FBN3, FBP2, FBXL16, FBXL19, FBXL21P, FBXL7, FBXO10, FEM1AP2, FERD3L, FEZ1, FGD1, FGF10, FGF11, FGF14,
FGF17, FGF18, FGF19, FGF9, FGFBP3, FGFR3, FHOD3, FIBCD1, FIGN, FIGNL2, FJX1, FKBP10, FKBP1B, FLNC, FLRT1, FLRT3, FMN2, FMNL2, FNBP1L, FNDC11, FNDC4, FNDC5, FNDC9, FOXA1, FOXA2,
FOXB1, FOXD3, FOXD4, FOXD4L1, FOXD4L3, FOXD4L4, FOXD4L5, FOXD4L6, FOXJ1, FOXN4, FOXO3B, FOXO6, FRAS1, FREM1, FREM3, FRMD3, FRMD5, FRMPD3, FRMPD4, FRS3, FRZB, FSCN1, FSCN2, FSD1, FSIP1,
FSTL4, FSTL5, FTCD, FUT5, FUT9, FXYD6, FXYD7, FZD2, FZD3, FZD7, FZD9, GAB2, GABBR1, GABRA3, GABRA5, GABRB3, GABRG2, GABRQ, GABRR1, GAD1, GAL3ST3, GALNT13, GALNT16, GALNT17, GALNT8,
GALNT9, GALNTL6, GALP, GAP43, GAPDHP16, GAREM2, GARIN5A, GARIN5B, GAS2L2, GBX1, GBX2, GCK, GCNT1P1, GDAP1, GDAP1L1, GDF1, GDF11, GDF3, GDF7, GDI1, GDPD2, GEMIN8P4, GFRA1, GFRA2, GFRA3,
GGN, GGT7, GGTA2P, GHRH, GJA1, GLDC, GLI2, GLIS2, GLIS3, GLP1R, GLRA1, GLRA2, GLRA4, GLRB, GLYATL1P2, GLYCTK, GMNC, GNAI2P1, GNAL, GNAO1, GNAQP1, GNAT3, GNAZ, GNB3, GNG13,
GNG2, GNG3, GNG4, GNL3LP1, GOLGA2P10, GOLGA2P3Y, GOLGA2P7, GOLGA6L9, GOLGA7B, GOLM1, GPC1, GPC2, GPC3, GPC4, GPC5, GPC6, GPM6B, GPR135, GPR139, GPR149, GPR153, GPR156, GPR158, GPR161, GPR162,
GPR173, GPR19, GPR27, GPR37, GPR45, GPR50, GPR61, GPR62, GPRASP1, GPRASP2, GPRC5B, GPRIN1, GPRIN2, GPSM1, GREB1, GREB1L, GRIA1, GRIA2, GRIA4, GRID1, GRID2, GRIK1, GRIK3, GRIK4, GRIK5,
GRIN2A, GRIN2B, GRIN2D, GRIN3A, GRIP1, GRIP2, GRK1, GRM2, GRM3, GRM5, GRM8, GSTA4, GSTM3P1, GSX2, GTF2H4, GTF2IP4, GUCA1A, GUCA1B, GUCY1A2, GYG2, H2BW2, HAPLN2, HCN2, HCN3, HCN4,
HCRT, HCRTR1, HCRTR2, HDAC1P2, HDX, HECTD2, HECW1, HEPH, HES4, HES5, HES6, HES7, HFM1, HGFAC, HIC2, HID1, HINT1P2, HMGA1P8, HMGCLL1, HMGCR, HMGCS1, HMX1, HMX3, HOXA1, HOXA2,
HOXA3, HOXA4, HOXA5, HOXA6, HOXA7, HOXB1, HOXB2, HOXB3, HOXB4, HOXB5, HOXB6, HOXB7, HOXB8, HOXB9, HOXC4, HOXC5, HOXC6, HOXC8, HOXD1, HOXD3, HOXD4, HOXD8, HOXD9, HPCA, HPCAL4,
HPX, HRC, HRH3, HRK, HS3ST3A1, HS3ST4, HS3ST5, HS6ST1, HS6ST1P1, HS6ST2, HS6ST3, HSD3BP5, HSFX1, HSPA12A, HTR1B, HTR1E, HTR2C, HTR3A, ID4, IFT140, IFT27, IFT70B, IGDCC3, IGDCC4, IGF2,
IGF2BP1, IGF2BP3, IGFBP2, IGFBP5, IGFBPL1, IGLON5, IGSF21, IGSF3, IGSF9, IGSF9B, IKZF4, IL17D, IL17RD, IL1RAPL2, ILDR2, IMPDH1P11, IMPG1, INA, INHA, INHCAP, INPP5J, INSM1, INSM2, INSRR, INSYN2A,
INTS4P2, IQCH, IQCJ, IQCJ-SCHIP1, IQSEC3, IQUB, IRS1, IRS4, IRX1, IRX2, IRX3, IRX5, ISL1, ISL2, ISLR2, ISM2, ITGA7, JADE3, JAG2, JAKMIP2, JAKMIP3, JAM3, JPH3, JPH4, KALRN,
KANK4, KBTBD11, KCNA2, KCNA4, KCNB2, KCNC1, KCNC3, KCND1, KCND2, KCND3, KCNF1, KCNH1, KCNH2, KCNH4, KCNH5, KCNH7, KCNH8, KCNIP1, KCNIP2, KCNIP4, KCNJ12, KCNJ4, KCNJ9, KCNK10, KCNK12,
KCNK2, KCNK4, KCNK9, KCNN1, KCNQ2, KCNQ4, KCNT2, KCTD15, KCTD16, KCTD17, KCTD7, KCTD8, KDM4D, KHDC3L, KHDRBS2, KIAA0408, KIAA1549, KIAA1549L, KIF17, KIF1A, KIF1B, KIF21A, KIF21B, KIF26A, KIF26B,
KIF3C, KIF5A, KIF5C, KIF7, KIFC2, KIRREL1, KIRREL2, KISS1R, KLC2, KLF2P1, KLHDC8A, KLHDC8B, KLHDC9, KLHL1, KLHL11, KLHL13, KLHL14, KLHL17, KLHL25, KLHL29, KLHL32, KLHL4, KNCN, KNDC1, KREMEN2,
KRT8P30, KRT8P4, KRTAP5-1, KRTAP5-2, L1CAM, LAMA1, LAMA5, LAMP5, LBX1, LCA5, LCN9, LDB1, LDLRAD3, LEFTY2, LEMD1, LGI2, LGI4, LGR4, LHCGR, LHFPL1, LHFPL3, LHX1, LHX3, LHX4, LHX5,
LIFR, LIN28B, LIN7A, LINGO1, LINGO2, LIPI, LLGL1, LMNB1, LMO1, LMTK3, LNP1, LONRF2, LOXL1, LOXL3, LPAR2, LRATD1, LRCH2, LRFN1, LRFN2, LRFN4, LRFN5, LRGUK, LRIG3, LRIT2, LRP1B,
LRP2, LRP3, LRP5, LRRC10B, LRRC20, LRRC24, LRRC3, LRRC3B, LRRC4, LRRC46, LRRC4B, LRRC4C, LRRC55, LRRC7, LRRC71, LRRC73, LRRC75B, LRRC9, LRRIQ1, LRRN1, LRRN3, LRRTM1, LRRTM2, LRRTM3, LRRTM4,
LSAMP, LSM14B, LSS, LVRN, LY6G6C, LY6H, LYPD1, LYPD6, LZTS1, MAB21L2, MACROH2A2, MAGEC2, MAGEC3, MAGED4, MAGED4B, MAGEL2, MAML3, MANEAL, MAP1A, MAP1B, MAP2, MAP3K19, MAP3K9, MAP6, MAP7D2,
MAPK10, MAPK11, MAPK15, MAPK4, MAPK8, MAPK8IP1, MAPK8IP2, MAPRE3, MAPT, MARCHF11, MARCHF4, MARCKSL1, MARK1, MAST1, MAST2, MATCAP1, MATCAP2, MATN3, MB21D2, MC1R, MC4R, MCF2L, MCHR1, MDFI, MDGA1,
MDGA2, MDK, MED28P1, MEGF10, MEGF11, MEGF8, MEIS1, MEIS2, MEIS3, MEIS3P1, MEIS3P2, METRN, MEX3A, MEX3B, MGAT3, MGAT5B, MICU3, MID1, MINAR1, MKRN3, MLLT11, MLN, MMP11, MMP15, MMP16,
MMP17, MMP24, MN1, MNX1, MORN4, MORN5, MOXD1, MPP2, MPP3, MPPED1, MPPED2, MPRIPP1, MRPL9P1, MSANTD3-TMEFF1, MSI1, MTCL1, MTCL3, MTCYBP21, MTMR7, MTND2P21, MTND5P1, MTND6P21, MTSS2, MTUS2, MUPP,
MVB12B, MYCL, MYCN, MYEF2, MYH10, MYO16, MYRIP, MYT1, N4BP3, NAALAD2, NACAD, NALF1, NALF2, NANOS2, NANOS3, NAP1L2, NAP1L3, NAP1L5, NAPB, NAT14, NAT16, NAV2, NBEA, NCAM1, NCAM2,
NCAN, NCKAP5, NCOA3, NCR3LG1, NCS1, NDN, NDNF, NDRG4, NDST3, NDST4, NDUFAF4P3, NECAB2, NECTIN1, NECTIN3, NEFL, NEFM, NEK2P4, NELL1, NELL2, NEO1, NES, NETO1, NEURL1B, NEURL4, NEUROD4,
NEUROG1, NEUROG2, NEUROG3, NEXMIF, NF1P8, NFASC, NGEF, NGFR, NHLH1, NHLH2, NHLRC4, NHS, NINL, NIPSNAP1, NKAIN1, NKAIN2, NKAIN3, NKAIN4, NKD1, NKD2, NKX2-2, NKX2-8, NKX6-1, NKX6-2, NKX6-3,
NLGN1, NLGN2, NLGN3, NLGN4X, NMBR, NME5, NMNAT2, NMU, NMUR2, NNAT, NOL4, NOP56P2, NOS1AP, NOVA1, NOVA2, NPAS3, NPAS4, NPPB, NPPC, NPTX2, NPTXR, NPY2R, NR2F1, NR2F2, NRBP2,
NRCAM, NREP, NRG1, NRG2, NRG3, NRSN2, NRTN, NRXN1, NRXN2, NRXN3, NSG1, NSG2, NT5DC2, NTF3, NTM, NTN1, NTN3, NTRK1, NTRK2, NTRK3, NTS, NUAK1, NUDT10, NUDT11, NUS1P2,
NUTM2D, NUTM2F, NWD2, NXF2B, NXF4, NXPH1, NXPH2, NXPH4, NYAP1, NYAP2, NYNRIN, OBSL1, OCA2, OCRL, ODAD3, ODAD4, OGDHL, OLFM1, OLFM2, OLFM3, OLIG2, OLIG3, ONECUT1, ONECUT2, ONECUT3,
OPCML, OPN5, OPRK1, OR11M1P, OR13E1P, OR13J1, OR1F1, OR2H2, OR7E12P, OR7E7P, OR9A3P, OSBPL5, OSCP1, OTOL1, OTP, OTUB2, OTUD7A, P2RX3, PABPC1L2B, PABPC5, PACRG, PAFAH1B3, PAICSP1, PAK3, PAK5,
PALM, PALM3, PANX1, PAPPA, PAPPA2, PAQR4, PAQR6, PAQR9, PAX2, PAX7, PBX1, PBX2, PBX3, PCBP4, PCDH1, PCDH10, PCDH11X, PCDH15, PCDH17, PCDH18, PCDH19, PCDH20, PCDH7, PCDH8, PCDHA1,
PCDHA11, PCDHA12, PCDHA13, PCDHA14, PCDHA2, PCDHA3, PCDHA6, PCDHA7, PCDHA8, PCDHAC1, PCDHAC2, PCDHB10, PCDHB12, PCDHB14, PCDHB15, PCDHB17P, PCDHB18P, PCDHB19P, PCDHB2, PCDHB3, PCDHB4, PCDHB5, PCDHB6, PCDHB7, PCDHB8,
PCDHGB1, PCDHGB2, PCDHGB4, PCDHGB6, PCDHGB7, PCDHGC4, PCDHGC5, PCGF2, PCLO, PCP4, PCP4L1, PCSK1, PCSK1N, PCSK4, PDC, PDE10A, PDE1C, PDE9A, PDIA2, PDXP, PDYN, PDZD4, PDZRN3, PDZRN4, PEG10,
PFN2, PGAP1, PGAP4, PGBD4P3, PGBD5, PGM2L1, PHACTR2P1, PHB1P13, PHB1P4, PHC1P1, PHF21B, PHF24, PHOX2A, PHOX2B, PHYHIP, PHYHIPL, PI15, PIANP, PIK3R3, PIP4K2B, PIRT, PJA1, PKD1P1, PKDCC, PKDREJ,
PKIA, PKIB, PKMP3, PKNOX2, PLA2G3, PLAAT1, PLCD1, PLCH1, PLCH2, PLCL1, PLCXD2, PLEKHA6, PLEKHA8, PLEKHG1, PLEKHG5, PLK5, PLP1, PLPPR1, PLPPR2, PLPPR3, PLPPR4, PLPPR5, PLSCR5, PLXNA1, PLXNA2,
PLXNA4, PLXNB1, PMEL, PMFBP1, PNCK, PNMA1, PNMA2, PNMA3, PNMA6A, PNMA8A, PNMA8B, PODXL2, POGLUT2, POTEE, POTEF, POU3F1, POU3F2, POU3F3, POU3F4, POU4F1, POU4F2, PPFIA2, PPFIA3, PPFIA4, PPM1AP1,
PPM1E, PPM1L, PPP1R14C, PPP1R17, PPP1R1A, PPP1R26, PPP1R8P1, PPP2R2B, PPP2R2C, PPP2R5B, PPP4R4, PRDM12, PRDM13, PRICKLE2, PRIMA1, PRKAR2B, PRKCG, PRMT8, PROKR1, PROX1, PRPH, PRR36, PRRT2, PRRT4, PRSS35,
PRSS56, PRTG, PSD, PSD2, PSD3, PTCH1, PTCHD3P2, PTCHD4, PTGER3, PTHLH, PTMS, PTPN21, PTPN5, PTPRD, PTPRF, PTPRG, PTPRH, PTPRN, PTPRO, PTPRS, PTPRU, PTPRZ1, PURG, PVALEF, PWWP3B,
PXDN, PYGO1, QRICH2, R3HDM2P1, RAB15, RAB28P5, RAB33A, RAB39B, RAB3A, RAB3C, RAB40A, RAB6B, RAB6C, RAB6C-AS1, RAB9B, RAD1P2, RAD51AP2, RADIL, RAI1, RAI14, RAI2, RALGAPA1P1, RALGDS, RALGPS1, RALYL,
RANP4, RAP1GAP, RAPGEF5, RARB, RASGEF1C, RASL10B, RASSF10, RBFOX1, RBFOX2, RBM11, RBM24, RCAN2, RCC2P4, RCOR2, REEP1, REEP2, RELL2, RELN, REM2, RET, RFLNA, RFPL1, RFPL2, RFX3, RFX4,
RGMA, RGMB, RGS20, RGS6, RGS7, RGS7BP, RGS8, RHBDF1, RHBDF1P1, RHBDL1, RHBDL3, RHOBTB1, RHOBTB2, RHOU, RIBC1, RIIAD1, RIMBP2, RIMKLA, RIMS1, RIMS3, RIMS4, RNASEH1P1, RND2, RNF150, RNF175,
RNF182, RNF208, RNF224, RNF2P1, RNGTTP1, ROBO1, ROBO2, ROBO3, RPE65, RPL21P43, RPL21P54, RPL23AP81, RPRM, RPS27P25, RPS6KL1, RPSAP41, RSPH4A, RSPO2, RTL1, RTL5, RTL6, RTL8B, RTL9, RTN1, RTN2,
RTN4R, RTN4RL1, RTN4RL2, RTP1, RTP5, RUFY3, RUNDC3A, RUNDC3B, RUNX1T1, RUSC1, RUSC2, RXFP3, RXRG, RYR2, SALL1, SALL2, SALL3, SAMD10, SAMD11, SAMD14, SARM1, SATL1, SAXO4, SBF1P1, SBK1,
SCAMP5, SCAND3, SCARF2, SCG2, SCG3, SCML2P2, SCN2A, SCN3A, SCN3B, SCN5A, SCN8A, SCRN1, SCRT1, SCRT2, SDC3, SDK1, SDK2, SDR9C7, SEC61A2, SEMA3A, SEMA3C, SEMA3D, SEMA3F, SEMA4G, SEMA5B,
SEMA6A, SEMA6C, SEMA6D, SEPHS1P1, SEPTIN3, SEPTIN5, SERP2, SERPINA12, SERTM1, SERTM2, SESTD1, SETBP1, SEZ6L, SEZ6L2, SFRP1, SFRP2, SGIP1, SH2B2, SH2D5, SH2D7, SH3BP4, SH3GL2, SH3GL3, SH3PXD2B, SHANK1,
SHANK2, SHC2, SHC3, SHD, SHF, SHISA3, SHISA6, SHISA7, SHISAL1, SHOX2, SHROOM2, SIAH3, SIPA1L2, SKIDA1, SKOR1, SLAIN1, SLC10A4, SLC10A5, SLC12A5, SLC16A14, SLC16A8, SLC16A9, SLC17A6, SLC17A8, SLC18A3,
SLC1A1, SLC1A2, SLC1A3, SLC22A17, SLC24A3, SLC25A27, SLC26A10P, SLC2A12, SLC2A3P1, SLC30A10, SLC32A1, SLC34A3, SLC35E1P1, SLC35F1, SLC35F4, SLC44A5, SLC45A1, SLC45A2, SLC4A3, SLC4A8, SLC5A7, SLC6A1, SLC6A10P, SLC6A15, SLC6A2,
SLC6A3, SLC6A5, SLC6A8, SLC6A9, SLC7A3, SLC8A2, SLC8A3, SLC9C2, SLCO5A1, SLCO6A1, SLIT1, SLIT2, SLIT3, SLITRK1, SLITRK2, SLITRK3, SLITRK6, SMARCA1, SMIM10L2A, SMIM10L2B, SMIM13, SMIM17, SMIM18, SMIM45, SMO,
SMOC2, SMPD3, SMTNL1, SMTNL2, SNAI1P1, SNAP25, SNAP91, SNCAIP, SNCB, SNCG, SNN, SNPH, SNX18P4, SNX18P7, SNX18P8, SNX18P9, SOBP, SOHLH2, SORBS2, SORCS1, SORCS2, SORCS3, SOX1, SOX10, SOX11,
SOX14, SOX2, SOX21, SOX3, SOX5, SOX8, SP8, SP9, SPAG17, SPAG6, SPATA18, SPEF1, SPIN3, SPINK13, SPINK5, SPMIP6, SPNS2, SPOCK1, SPOCK3, SPON1, SPPL2C, SPRY3, SPSB4, SPTAN1, SPTBN2,
SPTBN4, SQLE, SRCIN1, SRGAP2D, SRGAP3, SRMS, SRRM3, SRRM4, SRSF12, SST, SSXP10, ST6GALNAC3, ST6GALNAC5, ST8SIA2, ST8SIA3, STAC, STC2, STK32A, STK32B, STMN2, STMN3, STMN4, STOML3, STON1, STON1-GTF2A1L,
STOX1, STOX2, STRCP1, STX16-NPEPL1, STX1A, STX1B, STXBP1, STXBP5L, SULF1, SULF2, SULT4A1, SUSD4, SV2A, SV2C, SVOP, SYBU, SYCP2L, SYN1, SYN2, SYN3, SYNDIG1, SYNGAP1, SYNGR3, SYNPR, SYP,
SYS1-DBNDD2, SYT1, SYT10, SYT11, SYT13, SYT16, SYT2, SYT3, SYT4, SYT6, SYT7, SYT9, SYTL5, TAC1, TAC3, TACR1, TACR3, TAFA4, TAFA5, TAGLN3, TAS2R10, TAS2R15P, TAS2R19, TAS2R3, TAS2R5,
TAS2R8, TBC1D16, TBC1D26, TBC1D9, TBKBP1, TBL1Y, TBX10, TBX20, TCAF1P1, TCEA1P3, TCEAL5, TCEAL7, TCF15, TCIM, TCP10L, TCP11X2, TDRKH, TDRP, TEAD2, TECTA, TEKT1, TEKT2, TENM1, TENM2, TENM3,
TENM4, TET1, TEX14BP, TEX15, TEX21P, TEX26, TFAMP1, TFAP2B, TGFB2, TH, THA1P, THAP10, THBS3, THSD7A, THSD7B, TIGD3, TIGD4, TLCD3B, TLE6, TLN2, TLX3, TM7SF2, TMCC2, TMEFF1, TMEFF2,
TMEM121B, TMEM132A, TMEM132B, TMEM132D, TMEM132E, TMEM151A, TMEM151B, TMEM158, TMEM169, TMEM170B, TMEM178A, TMEM178B, TMEM179, TMEM190, TMEM191B, TMEM196, TMEM198, TMEM200A, TMEM200C, TMEM240, TMEM255A, TMEM35A, TMEM47, TMEM59L, TMEM63B,
TMEM63C, TMEM72, TMEM74, TMEM74B, TMEM88, TMEM8B, TMOD2, TMSB15A, TMSB15B, TMTC2, TMTC4, TMX2-CTNND1, TNFRSF19, TNNI3, TNRC18P1, TOX2, TOX3, TP53I11, TPPP, TPPP3, TPSG1, TRABD2B, TRAF4, TRAM1L1, TRAPPC13P1,
TRBV26OR9-2, TRH, TRHR, TRIB2, TRIM2, TRIM26BP, TRIM3, TRIM36, TRIM46, TRIM67, TRIM71, TRIM9, TRMT112P3, TRO, TRPC1, TRPC3, TRPC4, TRPC5, TRPC7, TSHB, TSHZ1, TSHZ2, TSHZ3, TSNAXIP1, TSPAN11,
TSPAN13, TSPAN17, TSPAN18, TSPAN7, TSPAN9, TSPEAR, TSPOAP1, TSPYL4, TSSK1A, TSSK5P, TTBK1, TTC23L, TTC29, TTC36, TTC3P1, TTC9B, TTLL1, TTLL11, TTLL6, TTLL9, TTYH1, TTYH3, TUB, TUBA1A, TUBB2A,
TUBB2B, TUBB2BP1, TUBB3, TUBB4A, TUBB4BP7, TUBBP8, TUSC3, TXNRD3, UBE2FP3, UBE2QL1, UBE2SP1, UBE2SP2, UBTD2, UBXN10, UCHL1, ULBP3, UNC13A, UNC13B, UNC5A, UNC5C, UNC5D, UNC79, UNCX, USP32P3, USP35,
UTS2, VANGL2, VASH1, VASH2, VAT1L, VAV2, VAX2, VGF, VN1R108P, VN1R110P, VN1R20P, VN1R48P, VN1R83P, VPS37D, VSIG10L, VSTM2A, VSTM2B, VSTM2L, VSTM5, VSX2, VTCN1, VWA3A, VWA5B2, VWC2L, WASF1,
WASF3, WDR38, WDR47, WDR49, WDR86, WDR88, WFIKKN1, WHRN, WLS, WNK2, WNT3A, WNT4, WNT7A, WNT9A, WSCD1, WSCD2, XKR4, XKR7, XPR1, YBX2, YJEFN3, YPEL4, YWHAQP7, ZAR1, ZBBX,
ZBED8, ZBTB12, ZBTB22, ZBTB39, ZBTB46, ZBTB5, ZBTB7C, ZC2HC1A, ZC4H2, ZCCHC12, ZCCHC18, ZDHHC11, ZDHHC11B, ZDHHC22, ZFHX2, ZFHX4, ZFP69B, ZFYVE9, ZIC1, ZIC3, ZKSCAN2, ZKSCAN8P1, ZMAT4, ZNF112, ZNF205,
ZNF214, ZNF285BP, ZNF285CP, ZNF287, ZNF30, ZNF300, ZNF334, ZNF355P, ZNF423, ZNF48, ZNF491, ZNF503, ZNF512B, ZNF521, ZNF536, ZNF608, ZNF618, ZNF629, ZNF663P, ZNF697, ZNF703, ZNF704, ZNF705EP, ZNF709, ZNF711,
ZNF768, ZNF804A, ZNF804B, ZNF821, ZNF833P, ZNF840P, ZNF853, ZNF878, ZNF887P, ZNRF2P2, ZSCAN1, ZSCAN23, ZSCAN9, ZSWIM4, ZSWIM5, ZSWIM6
